# ZNF648 (zinc finger protein 648)

Organism: Homo sapiens
Source: ChEA3 tissue library, pancreas
Content: genes co-expressed with the factor in samples of this tissue

Co-expressed genes (300):
SLC25A3P1, OR10P1, OR6Y1, OR4K4P, OR5L2, ARL2BPP7, RP11-355I22.8, RP11-603B24.6, RP4-800O15.3, OR8K3, CTD-3187F8.15, OR3B1P, RP11-440D17.6, RP11-510M2.7, MTND4LP26, CTD-2509G16.1, IGLV1-41, OR11I1P, OR7E121P, RP11-321E2.9, RP11-77P16.3, IGLV5-37, CTSL3P, EIF4BP9, UBTFL6,
OR2B11, TRAV3, F9, RP11-365H23.1, BARHL2, IGLC6, MIOXP1, TRBV21-1, RP11-12A2.1, RP11-302K17.3, RP11-395M19.1, TNFRSF17, TMPRSS11F, PTX4, AFM, WNT1, SEMG2, RP11-420O16.2, EIF5A2P1, SIGLEC20P, RP11-74M13.5, MRGPRX2, BMS1P21, OR51J1, TRDV2,
PRSS57, RP11-973N13.2, RP11-398J16.1, TRBV4-3, CTD-2509G16.3, TRGV10, IGKV1OR10-1, RP1-273G13.2, RP11-451F14.1, GK2, IGKV1D-16, FCGR1BP, SNX18P13, FAM238A, MYOM2, AC090958.1, SNAPC5P1, TRAV38-1, IGHV4-31, OIT3, CICP24, GOLGA5P1, FAM106C, GLYATL1P2, CTC-344H19.6,
KIR2DL1, GZMK, DEFA3, ABC7-481722F1.1, C4orf50, OR52P2P, CEACAM8, CCL23, TGM3, TNRC18P2, ANO3, IGKV6-21, TPRX1, FLT3, TRGV9, AC006987.4, CLEC4F, TDRD15, GOLGA8Q, CYP19A1, LILRA3, DEFA1B, MSX2P1, TRBV6-5, HBA1,
TCP11, GFRA2, LRRK2, AC067940.1, AC104308.2, AC130709.1, MS4A15, SERPINB10, TRBJ2-2P, TRAV2, TRBJ2-6, RPL34P21, GUCY2EP, IGHV1OR15-1, RP11-294C11.4, HBA2, PRKAG3, RP11-322E11.6, TSSK1A, C19orf84, TCEANC, PROK2, PAQR9, STAB2, EPB41,
ABHD17AP5, KLRC1, AC003006.7, UNC93B5, DNASE1L3, RP11-1305N21.3, FO538757.2, HBG2, FCN2, FLACC1, AC021106.1, CLEC4G, RP11-123K3.4, ZNF705EP, IMPG2, HUNK, KIR2DL4, IGKV1-17, AC006014.8, FPR1, H4C2, CD101, HEMGN, ADAD1P2, PAPOLG,
IGHV1-24, KLRK1, ZNF549, TBC1D1, MYO18B, L3MBTL4, GPR174, RAB44, RP11-44F14.1, RPL7AP6, TMTC1, H1-4, CLEC4E, TRAV26-2, TENT5C, FAM124B, MKRN1, IL18RAP, S100A12, POU4F1, CD160, RAB11FIP4, RP11-548K23.11, GYPA, OR5M5P,
MS4A6A, RP11-424E7.6, BPGM, RP11-686D22.10, GALNT15, HECW2, RXFP2, CASP10, JCAD, AOX3P, C1orf87, SIRPB1, POU2AF1, KB-1027C11.4, H4C5, LNX2, KALRN, RP11-10L12.1, PDE1C, KRT74, CXCR1, EVI2A, FOLH1, TRBV7-5, ADRA2B,
TXLNB, NPAP1P6, SMAD2, RP11-419C19.1, TBCEL, RP11-231C14.6, TRBV4-2, CTD-2547E10.3, TESPA1, CTD-2370N5.3, TRDV3, OR5I1, MAP3K1, CH17-140K24.5, SNX30, PIK3AP1, ACKR5, RP5-1128N12.2, FCGR3B, ACE3P, USP46, CCR6, ZNF470, TPM3P6, TRO,
CD1A, LCE5A, AC060834.2, APBB1IP, PBX1, HORMAD1, ATP8B4, SORCS1, LRRC25, RP11-632K20.2, CCDC180, MNDA, ADAM6, ZNF611, ABCD1P2, SLCO1A2, APOC2, IGKV3D-15, ARAP2, RASEF, MFRP, PEAK1, BNIP3L, AC005034.2, SCRN3,
CDKL5, PGBD2, MYORG, KLRD1, RP11-569D9.5, ARHGAP28, RP11-248J23.7, RP11-206L10.8, S100A9, CARD6, PTGER4P3, POTEC, H2BC18, RP4-593M8.1, NXPE1, H1-2, TRGJP2, PPIP5K2, REXO1L1P, HBB, AFF2, DCAF12, ST8SIA4, WDR89, IL6RP1,
OR5M6P, CGNL1, PIK3R1, PKNOX2, CKBP1, CDH8, CD180, TPO, TCEA1P2, PGAM1P5, CHP2, ABCC13, TKTL1, LMAN1L, SHE, TMCO5A, APAF1, RP11-307N16.6, AC019206.1, AC018717.2, FOLR3, AC010091.1, ZNF890P, CADPS2, CLUHP11
